Set: abnormal circulating serum albumin level
Species: Mus musculus (genes given as human orthologs)
Database: Harmonizome dataset MPO Gene-Phenotype Associations
Link: http://www.informatics.jax.org/searches/Phat.cgi?id=MP:0000199
Set type: phenotype
Association: gene-phenotype associations from phenotyping studies of knockout mice
Measurement: association by various assays depending on phenotype

Genes (75):
NOS2, WWOX, RRM2B, SAG, SPTBN1, MPV17, PLVAP, BPNT1, AGR2, ARHGDIA, AKAP9, AP2A2, ATN1, OAT, UBE2B, KPTN, ITGA1, MIGA2, CTH, ADGRB1, TDP1, CPAP, CYB561, ATP5F1A, SLC25A21,
TFF1, WHRN, RNASE10, MYL12A, UBR1, SLCO1B3, ARPC1B, ENTPD5, CD2AP, BAG3, GALNT1, SLC5A10, GAS6, ARID4A, INHBC, CEBPA, LAMB2, KLF7, RNF7, KISS1R, CAND2, FGF23, MAP2K2, TMEM68, IL10,
DPP9, JAK1, GHR, UBE3B, NDFIP2, SLC38A10, SELENBP1, B2M, FCGRT, CYLD, DBN1, STK32A, ST18, KCNJ9, RELB, HLX, MINDY1, MRPL54, ELK4, FAS, COL4A5, TNFAIP1, ADA, AFF3, TM9SF4
